# increased omental fat pad weight

Organism: Mus musculus
Source: Mouse Genome Informatics, Mammalian Phenotype annotations of single-gene genotypes

greater than average weight of the encapsulated adipose tissue associated with the fold of peritoneal tissue that extends from the stomach to the posterior abdominal wall after associating with the transverse colon

Genes whose perturbation gives this phenotype (1):
- Lepr (leptin receptor): Lepr<m5Btlr>/Lepr<m5Btlr> PMID:19582570

Identifier: MP:0010045
Synonyms: increased omental fat depot weight
Parent terms: is a abnormal omental fat pad morphology
